Relations of Homo sapiens ANKRD11 in MSigDB transcription factor motif sets, through Pathway Commons

ANKRD11 has its expression controlled by CEBPB; CEBPD; FOXD3; FOXJ1; GCM1; HMGA1; MAZ; POU2F1; POU3F2; SOX9; TEAD1.